Organism: Homo sapiens
Source: Harmonizome dataset HuGE Navigator Gene-Phenotype Associations
Set type: phenotype
Association: gene-phenotype associations by automated GWAS curation
Measurement: genetic association by text-mining

Genes (124):
- CYP4Z1 (cytochrome P450 family 4 subfamily Z member 1)
- CYP39A1 (cytochrome P450 family 39 subfamily A member 1)
- SLC7A5 (solute carrier family 7 member 5)
- IFNG (interferon gamma)
- CYP2C9 (cytochrome P450 family 2 subfamily C member 9)
- CYP2C19 (cytochrome P450 family 2 subfamily C member 19)
- HLA-DMB (major histocompatibility complex, class II, DM beta)
- SLC22A6 (solute carrier family 22 member 6)
- HLA-DQB1 (major histocompatibility complex, class II, DQ beta 1)
- SLC28A1 (solute carrier family 28 member 1)
- CYP2D7 (cytochrome P450 family 2 subfamily D member 7 (gene/pseudogene))
- CYP51A1 (cytochrome P450 family 51 subfamily A member 1)
- CYP17A1 (cytochrome P450 family 17 subfamily A member 1)
- HLA-DRA (major histocompatibility complex, class II, DR alpha)
- SLC22A4 (solute carrier family 22 member 4)
- SLC10A1 (solute carrier family 10 member 1)
- SLCO5A1 (solute carrier organic anion transporter family member 5A1)
- ABCG2 (ATP binding cassette subfamily G member 2 (JR blood group))
- SLC22A7 (solute carrier family 22 member 7)
- ABCC12 (ATP binding cassette subfamily C member 12)
- ABCB11 (ATP binding cassette subfamily B member 11)
- SULT2B1 (sulfotransferase family 2B member 1)
- CYP4F11 (cytochrome P450 family 4 subfamily F member 11)
- CYP11B2 (cytochrome P450 family 11 subfamily B member 2)
- SULT1B1 (sulfotransferase family 1B member 1)
- SLC29A2 (solute carrier family 29 member 2)
- SLC15A2 (solute carrier family 15 member 2)
- HLA-G (major histocompatibility complex, class I, G)
- SLC39A7 (solute carrier family 39 member 7)
- HLA-DQB2 (major histocompatibility complex, class II, DQ beta 2)
- SLC22A2 (solute carrier family 22 member 2)
- SLCO1C1 (solute carrier organic anion transporter family member 1C1)
- ABCC2 (ATP binding cassette subfamily C member 2)
- SULT1C4 (sulfotransferase family 1C member 4)
- ABCC4 (ATP binding cassette subfamily C member 4 (PEL blood group))
- TP53 (tumor protein p53)
- SLCO1B3 (solute carrier organic anion transporter family member 1B3)
- ABCB1 (ATP binding cassette subfamily B member 1)
- ICAM5 (intercellular adhesion molecule 5)
- SLC15A1 (solute carrier family 15 member 1)
- HLA-DMA (major histocompatibility complex, class II, DM alpha)
- CYP2D6 (cytochrome P450 family 2 subfamily D member 6 (gene/pseudogene))
- CYP3A43 (cytochrome P450 family 3 subfamily A member 43)
- SULT1A2 (sulfotransferase family 1A member 2)
- SULT1C2 (sulfotransferase family 1C member 2)
- CYP2A7 (cytochrome P450 family 2 subfamily A member 7)
- ABCC3 (ATP binding cassette subfamily C member 3)
- ABCB4 (ATP binding cassette subfamily B member 4)
- SLC10A2 (solute carrier family 10 member 2)
- CYP4F12 (cytochrome P450 family 4 subfamily F member 12)
- CYP4F2 (cytochrome P450 family 4 subfamily F member 2)
- CYP2E1 (cytochrome P450 family 2 subfamily E member 1)
- CYP2A6 (cytochrome P450 family 2 subfamily A member 6)
- SLC22A8 (solute carrier family 22 member 8)
- CYP4F8 (cytochrome P450 family 4 subfamily F member 8)
- SULT1C3 (sulfotransferase family 1C member 3)
- SLCO2A1 (solute carrier organic anion transporter family member 2A1)
- CYP8B1 (cytochrome P450 family 8 subfamily B member 1)
- CYP7A1 (cytochrome P450 family 7 subfamily A member 1)
- HLA-DRB1 (major histocompatibility complex, class II, DR beta 1)
- SLC22A9 (solute carrier family 22 member 9)
- ABCF1 (ATP binding cassette subfamily F member 1)
- HLA-F (major histocompatibility complex, class I, F)
- CYP1A2 (cytochrome P450 family 1 subfamily A member 2)
- SULT4A1 (sulfotransferase family 4A member 1)
- SULT1E1 (sulfotransferase family 1E member 1)
- CYP2B6 (cytochrome P450 family 2 subfamily B member 6)
- CYP3A4 (cytochrome P450 family 3 subfamily A member 4)
- SLC16A1 (solute carrier family 16 member 1)
- CYP1B1 (cytochrome P450 family 1 subfamily B member 1)
- SLCO1B1 (solute carrier organic anion transporter family member 1B1)
- HLA-C (major histocompatibility complex, class I, C)
- HLA-DPA1 (major histocompatibility complex, class II, DP alpha 1)
- CYP2C8 (cytochrome P450 family 2 subfamily C member 8)
- CYP11A1 (cytochrome P450 family 11 subfamily A member 1)
- SULT2A1 (sulfotransferase family 2A member 1)
- CYP1A1 (cytochrome P450 family 1 subfamily A member 1)
- SLC5A6 (solute carrier family 5 member 6)
- CYP4F3 (cytochrome P450 family 4 subfamily F member 3)
- CYP2A13 (cytochrome P450 family 2 subfamily A member 13)
- CYP27B1 (cytochrome P450 family 27 subfamily B member 1)
- GNLY (granulysin)
- SLCO4A1 (solute carrier organic anion transporter family member 4A1)
- HLA-B (major histocompatibility complex, class I, B)
- SLC44A4 (solute carrier family 44 member 4)
- CYP20A1 (cytochrome P450 family 20 subfamily A member 1)
- HLA-A (major histocompatibility complex, class I, A)
- HLA-E (major histocompatibility complex, class I, E)
- HLA-H (major histocompatibility complex, class I, H (pseudogene))
- ABCB7 (ATP binding cassette subfamily B member 7)
- ABCC6 (ATP binding cassette subfamily C member 6)
- HLA-DRB5 (major histocompatibility complex, class II, DR beta 5)
- SLC28A2 (solute carrier family 28 member 2)
- ICAM1 (intercellular adhesion molecule 1)
- HLA-DOA (major histocompatibility complex, class II, DO alpha)
- CYP4B1 (cytochrome P450 family 4 subfamily B member 1)
- SULF1 (sulfatase 1)
- CYP2C18 (cytochrome P450 family 2 subfamily C member 18)
- SLC29A3 (solute carrier family 29 member 3)
- CYP11B1 (cytochrome P450 family 11 subfamily B member 1)
- ABCC10 (ATP binding cassette subfamily C member 10)
- ABCC5 (ATP binding cassette subfamily C member 5)
- SLC29A4 (solute carrier family 29 member 4)
- CYP19A1 (cytochrome P450 family 19 subfamily A member 1)
- ABCC1 (ATP binding cassette subfamily C member 1 (ABCC1 blood group))
- SLC28A3 (solute carrier family 28 member 3)
- ABCC8 (ATP binding cassette subfamily C member 8)
- SLC29A1 (solute carrier family 29 member 1 (Augustine blood group))
- SLC22A3 (solute carrier family 22 member 3)
- SLC19A1 (solute carrier family 19 member 1)
- SLC7A7 (solute carrier family 7 member 7)
- SLCO2B1 (solute carrier organic anion transporter family member 2B1)
- TLR3 (toll like receptor 3)
- CYP3A7 (cytochrome P450 family 3 subfamily A member 7)
- CYP3A5 (cytochrome P450 family 3 subfamily A member 5)
- CYP2F1 (cytochrome P450 family 2 subfamily F member 1)
- SULT1A1 (sulfotransferase family 1A member 1)
- SLCO1A2 (solute carrier organic anion transporter family member 1A2)
- SLC22A1 (solute carrier family 22 member 1)
- CYP2S1 (cytochrome P450 family 2 subfamily S member 1)
- SLC13A1 (solute carrier family 13 member 1)
- SLC22A5 (solute carrier family 22 member 5)
- SLCO3A1 (solute carrier organic anion transporter family member 3A1)
- CYP24A1 (cytochrome P450 family 24 subfamily A member 1)

Set: Skin Diseases, Viral
